# 3MC syndrome 1

Organism: Mus musculus
Source: Alliance of Genome Resources disease annotations
Evidence codes: IEA electronic annotation

A 3MC syndrome that has material basis in autosomal recessive inheritance of homozygous mutation in the mannan binding lectin serine peptidase 1 gene (MASP1) on chromosome 3q27.

Associated genes (1):
- Masp1 (MBL associated serine protease 1): implicated via orthology, IEA based on MASP1 (Hsa)

Identifier: DOID:0060575
Synonyms: 3MC1; craniosynostosis with lid anomalies; MASP1-RELATED CONDITION; MASP1-RELATED DISORDERS; Michels syndrome; oculopalatoskeletal syndrome
Parent terms: is a 3MC syndrome; is a craniosynostosis; is a Eye Abnormalities
